# abnormal seminiferous tubule epithelium morphology

Organism: Mus musculus (genes given as human orthologs)
Source: Harmonizome dataset MPO Gene-Phenotype Associations
Set type: phenotype
Association: gene-phenotype associations from phenotyping studies of knockout mice
Measurement: association by various assays depending on phenotype

any structural anomaly of the stratified epithelial lining of the seminiferous tubules, consisting of the developing spermatozoa and the supporting Sertoli cells, which are tall, columnar type cells that line the tubule (Mammalian Phenotype Ontology, MP_0011750)

Genes (74):
ABCA1, ACVR2A, ADRA1B, AHR, AMHR2, AMPH, AR, ASPM, BCL2L2, BGLAP, BMP8B, CDK4, CLCN2, CLDN11, CLPP, CNOT7, CYP19A1, DHH, DMRT1, DMRTC2, DNAJA1, DNMT3L, EGR4, ELMO1, EPB41L2,
ESR1, FADS2, FANCL, FNDC3A, FSHB, FSHR, FYN, GALNT3, GATA4, GBA2, HMGA1, HMGB2, HOXA10, INHA, INPP5B, JMJD1C, KATNAL1, KCNJ6, KIT, KLHL10, LGR4, LIPE, MAP7, MYBL1, NCOA2,
NECTIN2, NPEPPS, NR0B1, NR1H2, PAFAH1B2, PLEKHA5, RAD23B, RBP1, RNF8, RXRB, SEPTIN12, SERPINA5, SIAH1, SIRT1, SIX5, SLC4A2, SOX3, SOX8, SPAG16, STRBP, TBC1D20, TEX14, XPA, ZPBP

Link: http://www.informatics.jax.org/searches/Phat.cgi?id=MP:0011750
